Organism: Homo sapiens
Source: Harmonizome dataset DisGeNET Gene-Disease Associations
Set type: disease
Association: gene-disease associations curated from genetic association studies
Measurement: genetic association by data aggregation from genome-wide association and other genetic association studies

Genes (18):
AKT1, BGLAP, C3, CPB1, CRP, CTNNB1, DPT, GHRH, HDAC9, HIF1A, IL10, KLK3, PAEP, SIRT1, SMN1, SMN2, SOCS3, TNF

Gene list: Chronic Prostatitis
Link: https://www.disgenet.org/browser/0/1/0/C0085696
